# ZNF891 (zinc finger protein 891)

Organism: Homo sapiens
Source: ChEA3 tissue library, adipose
Content: genes co-expressed with the factor in samples of this tissue

Co-expressed genes (300):
CDKL5, CHST12, ZNF562, ZNF462, RPS6KA5, LRP2BP, RP11-10O17.1, ZNF273, ANKRD20A19P, LRRC74B, ASB3, TEX9, NAALADL2, TNRC6B, AFG2A, RP11-124L9.2, ZBTB8B, CTCFL, USP8, FBXO24, LCOR, ZNF674, ZBTB8A, ARIH1, ANKRD20A3P,
HTN1, GSTO2, ZBTB25, EFCAB11, CEP43, CFAP251, SSTR2, AP4S1, PXYLP1, ZNF483, SAG, KLRD1, ATXN7, KIR3DX1, TRMT9B, ATP6V0A2, CTD-2311M21.2, HLA-DQA1, DIP2C-AS1, HSD17B2, TTC7B, NBPF9, SRGAP3, RP5-1063M23.3, SHISA9,
ZNF490, KIF6, AC156455.2, LCLAT1, KIAA2012, CYP3A5, YLPM1, DPY19L2P2, ACSF3, ZNF791, RAD54L2, MTO1, ZNF506, ZNF26, PRRC2C, DLEU1, SPECC1, OPRD1, PCDH9, FBXL20, ZNF141, HNRNPA1P54, RPL3L, KCNV1, HELB,
CACNB4, EML6, MRPS17P1, PPP2R2B, TSPAN10, ZNF765, KCNJ6, ZNF571, DNAL1, ADCY2, METTL21A, GADL1, GEMIN6, MMS22L, SMG1P7, RP11-44M6.3, PATJ, TET2, AAK1, ZNF675, CACNA1D, RGS9, GLB1L3, ZC3H6, NOPCHAP1,
KAT6A, ZNF670-ZNF695, SPIB, RP11-849H4.2, POU2F1, SLC27A5, GCNT3, KYNU, OLA1P3, ZNF470, FILIP1, BAZ2B, ARHGAP28, ACOT11, CCDC30, DNM1P51, TMEM266, TBC1D32, TULP4, SMAD2, HOOK3, RSKR, CATSPER2, KCNMB1, GANC,
MORN3, MTRFR, GTF2IP13, PGM5P2, MPV17L, SLC35E3, UNC80, MBD5, PLEKHA3, SLFN12L, XRCC2, ANKRD36BP2, CCDC180, CTD-2521M24.4, CA5A, LRAT, ZNF426, MGAT4C, ZNF519, PCDHGA6, RPAP2, MAGI2, XKR4, SLC1A6, RP11-308D16.2,
ABCB5, INTU, CCDC122, SFI1, GALR1, ZC3H8, AC008072.1, ZNF774, ATP10B, GRIN2B, AC007040.11, CLIP1, LRRC37A3, KIN, CYB5R5, SFT2D2, REL, EPC1, ACSM2A, AKR1B15, MGA, SRGAP1, CCDC148, KMT2A, ZNF321P,
LIPG, ZNF568, MYLK3, ZNF714, NPAP1, STXBP4, C12orf60, INO80C, RP11-551L14.4, ANXA13, C4BPB, ZNF19, FRK, CYP4F8, LINC02898, MCF2L2, KCNC4, WDPCP, KAT7, XYLB, TTC34, ZNF814, NHLRC2, KCNJ15, RAB3IP,
RP11-455G16.1, TNRC6C, BMS1P1, PDE6A, TPH2, VPS13B, KAT6B, WHAMMP3, GPR157, SLC52A1, RP11-586D19.1, RREB1, UBN2, LINC00680, HMBOX1, ALOX12P2, SPIRE2, AL023806.1, KLHL33, SVOP, GPR83, ADGRF1, L3MBTL1, CCDC144A, ZNF200,
MYOM3, MYO9A, EFCAB6, FAM135B, SPINK9, CCDC125, TPH1, NEDD4, TRIM56, IYD, ZC3H11D, MYH7B, ZNF595, ATXN3, MEIOC, ZBTB20, TNR, TPTE2P2, SH2D3A, GOLGA2P11, LRIG2, GYG2P1, FAM228B, RDH16, PXMP4,
CHMP1B2P, MAPKAPK5, IQANK1, IGFL4, ALG11, CNTLN, ANKLE1, ZNF554, ZNF583, KCNN3, PATE4, ERVW-1, FRRS1L, WTIP, AGO3, SPDYE5, ARHGEF9, SLC44A3-AS1, SHC4, CEP152, ZNF493, MIPOL1, RP11-153M7.3, ZNF611, PCDHA10,
SKINT1L, PIGR, ERVFRD-1, GDAP2, IBA57, ZNF665, C2orf92, RUNX1T1, SLC25A45, RP11-526A4.1, CTD-2554C21.2, GTF2IP12, DRC8, ZNF347, FAM227A, POTEC, TCAF2, AK9, PTCH1, SHPRH, IRAK1BP1, SLC28A2, GABRG3, NUTM2B, CYB5R4
